Organism: Aspergillus nidulans FGSC A4
Source: Gene Ontology annotations
Aspect: cellular component
Evidence codes: IEA electronic annotation

Genes annotated directly: part of, IEA (4):
ANIA_02213, ANIA_10020, rpnL, rpn8

Further genes annotated to more specific terms (16):
- ANIA_00557 (F-box and WD domain protein)
- ANIA_01167 (uncharacterized protein)
- ANIA_01245
- ANIA_01700
- ANIA_01922
- ANIA_03716
- ANIA_04236
- ANIA_04492
- ANIA_04775
- ANIA_06988
- ANIA_07579
- ANIA_10337
- ANIA_10519
- rpt1
- rpt3
- rpt4

GO term: proteasome regulatory particle
A multisubunit complex, which caps one or both ends of the proteasome core complex. This complex recognizes and unfolds ubiquitinated proteins, and translocates them to the proteasome core complex.
Identifier: GO:0005838
Synonyms: PA700-dependent proteasome activator
Parent terms: is a protein-containing complex; part of proteasome accessory complex
Child terms with annotated genes: proteasome regulatory particle, base subcomplex (10); proteasome regulatory particle, lid subcomplex (10)
